Papule
Homo sapiens, DisGeNET, all sources

UMLS: C0332563
Class: Finding

Score 0.1 to 0.3 (76):
- AKT1 (AKT serine/threonine kinase 1)
- FAS (Fas cell surface death receptor)
- AQP5 (aquaporin 5)
- ABCC6 (ATP binding cassette subfamily C member 6)
- BRAF (B-Raf proto-oncogene, serine/threonine kinase)
- C4A (complement C4A (Chido/Rodgers blood group))
- CCR1 (C-C motif chemokine receptor 1)
- COL1A1 (collagen type I alpha 1 chain)
- COL5A1 (collagen type V alpha 1 chain)
- COL5A2 (collagen type V alpha 2 chain)
- COL7A1 (collagen type VII alpha 1 chain)
- CSTA (cystatin A)
- CTLA4 (cytotoxic T-lymphocyte associated protein 4)
- CYLD (CYLD lysine 63 deubiquitinase)
- ECM1 (extracellular matrix protein 1)
- EGFR (epidermal growth factor receptor)
- ERCC4 (ERCC excision repair 4, endonuclease catalytic subunit)
- GGCX (gamma-glutamyl carboxylase)
- GJB2 (gap junction protein beta 2)
- GNAQ (G protein subunit alpha q)
- GNAS (GNAS complex locus)
- HLA-B (major histocompatibility complex, class I, B)
- HLA-DPA1 (major histocompatibility complex, class II, DP alpha 1)
- HLA-DPB1 (major histocompatibility complex, class II, DP beta 1)
- IL7 (interleukin 7)
- IL10 (interleukin 10)
- IL12A (interleukin 12A)
- LRP1 (LDL receptor related protein 1)
- MEFV (MEFV innate immunity regulator, pyrin)
- MVK (mevalonate kinase)
- NAGA (alpha-N-acetylgalactosaminidase)
- NF2 (NF2, moesin-ezrin-radixin like (MERLIN) tumor suppressor)
- PEPD (peptidase D)
- PIK3CA (phosphatidylinositol-4,5-bisphosphate 3-kinase catalytic subunit alpha)
- PLEC (plectin)
- PLG (plasminogen)
- PRTN3 (proteinase 3)
- PTEN (phosphatase and tensin homolog)
- PTPN11 (protein tyrosine phosphatase non-receptor type 11)
- SDHB (succinate dehydrogenase complex iron sulfur subunit B)
- SDHC (succinate dehydrogenase complex subunit C)
- SDHD (succinate dehydrogenase complex subunit D)
- STAT3 (signal transducer and activator of transcription 3)
- STAT4 (signal transducer and activator of transcription 4)
- ELOVL4 (ELOVL fatty acid elongase 4)
- TLR4 (toll like receptor 4)
- TSC1 (TSC complex subunit 1)
- TSC2 (TSC complex subunit 2)
- KLRC4 (killer cell lectin like receptor C4)
- TGM5 (transglutaminase 5)
- LPIN2 (lipin 2)
- SEC23B (SEC23 homolog B, COPII component)
- CIB1 (calcium and integrin binding 1)
- TRAF3IP2 (TRAF3 interacting protein 2)
- GLMN (glomulin)
- TMC6 (transmembrane channel like 6)
- LEMD3 (LEM domain containing 3)
- IL17RA (interleukin 17 receptor A)
- PTPN22 (protein tyrosine phosphatase non-receptor type 22)
- MBTPS2 (membrane bound transcription factor peptidase, site 2)
- ERAP1 (endoplasmic reticulum aminopeptidase 1)
- NLRC4 (NLR family CARD domain containing 4)
- SLC17A9 (solute carrier family 17 member 9)
- NOD2 (nucleotide binding oligomerization domain containing 2)
- CLEC7A (C-type lectin domain containing 7A)
- CARD14 (caspase recruitment domain family member 14)
- IL17RC (interleukin 17 receptor C)
- IL17F (interleukin 17F)
- NLRP3 (NLR family pyrin domain containing 3)
- ANTXR2 (ANTXR cell adhesion molecule 2)
- TMC8 (transmembrane channel like 8)
- IL23R (interleukin 23 receptor)
- FLCN (folliculin)
- UBAC2 (UBA domain containing 2)
- KLLN (killin, p53 regulated DNA replication inhibitor)
- IL12A-AS1 (IL12A antisense RNA 1)
